Organism: Homo sapiens
Source: Human Phenotype Ontology gene annotations

Genes with this phenotype in their diseases (1):
- LMNA (lamin A/C): familial partial lipodystrophy, Dunnigan type (OMIM:151660)

Phenotype: Enlarged peripheral nerve
Increase in size of a peripheral nerve. This finding can be appreciated by palpation along the axis of the nerve.
Identifier: HP:0012645
Parent terms: is a Abnormal peripheral nervous system morphology
